GO term: endosome to plasma membrane protein transport
Species: Nakaseomyces glabratus CBS 138
Database: Gene Ontology annotations
Description: The directed movement of proteins from the endosome to the plasma membrane in transport vesicles.
Identifier: GO:0099638
Parent terms: is a intracellular protein transport; is a endocytic recycling; is a establishment of protein localization to plasma membrane; is a protein localization to plasma membrane
Aspect: biological process
Evidence codes: IEA electronic annotation

Genes annotated directly (2):
- APS1 (Aps1p): acts upstream of or within, IEA
- CAGL0A02629g: acts upstream of or within, IEA
